# ABaraaappp

Organism: Caenorhabditis elegans
Source: Alliance of Genome Resources curated wild-type expression

embryonic cell

Genes expressed here (2):
- egl-18 (Putative transcription factor egl-18): (Nematoda Life Stage, in situ reporter) PMID:11532911
- elt-6 (Transcription factor elt-6): (Nematoda Life Stage, in situ reporter) PMID:11532911

Identifier: WBbt:0006655
Parent terms: is a embryonic cell
